Organism: Mus musculus
Source: RegNetwork

Targets (6):
Hoxa6, Hoxb8, Pbx1, Pbx2, Pbx3, Pbx4

Regulator: Pknox2 (Pbx/knotted 1 homeobox 2)
